Organism: Mus musculus
Source: Alliance of Genome Resources curated wild-type expression
Aspect: anatomical structure
Further genes annotated only to more specific terms: 501

Genes expressed here (6):
- Pkd2 (polycystin 2, transient receptor potential cation channel): (TS28, immunohistochemistry) PMID:10770959
- Adgrg6 (adhesion G protein-coupled receptor G6): (TS28, RNA in situ) PMID:37566066
- Fosl2 (fos-like antigen 2): (TS25, RNA in situ) PMID:7700631; (TS24, RNA in situ) PMID:7700631; 2 more
- Clu (clusterin): (TS26, RNA in situ) PMID:8354695; (TS24, RNA in situ) PMID:8354695
- Pgap2 (post-GPI attachment to proteins 2): (TS24, knock-in reporter) PMID:31232685
- Upk1b (uroplakin 1B): (TS21, immunohistochemistry) PMID:19303107

Structure: urothelium
Identifier: EMAPA:37978
Parent terms: is a urinary system epithelium
Child terms with annotated genes: urothelium of ureter (149); urothelium of bladder (369); urothelium of primitive bladder (69)
